# Reginato Shiapachasse syndrome

Organism: Homo sapiens
Source: Enrichr library Rare Diseases AutoRIF Gene Lists
Set type: genes associated with a disease
Resource: https://amp.pharm.mssm.edu/geneshot/

Genes (11):
BMP2 COL2A1 CTNS LRP5 PRKN TNF TNFRSF1A WNT2 WNT3 WNT4 WNT5A
